Relations of Homo sapiens ANO2 in curated interaction databases, through Pathway Commons

ANO2 interacts with CD247 (IntAct) [PMID 24502978]; DLG1 (IntAct) [PMID 29144123, 30126976]; KIF14 (BioGRID) [PMID 31586073]; VIRMA (BioGRID) [PMID 29507755].